Phenotype: decreased triglyceride level in lipid droplet
Species: Schizosaccharomyces pombe
Database: PomBase single-locus phenotype annotations
Description: A cell phenotype in which the amount of one or more triglycerides measured in lipid droplets is lower than normal.
Identifier: FYPO:0007342
Synonyms: decreased lipid droplet triglyceride level; decreased TAG level in lipid droplet; decreased triacylglycerol level in lipid droplet; reduced cellular triglyceride level in lipid droplet
Parent terms: is a decreased level of substance in cell; is a abnormal cellular physical quality phenotype during vegetative growth

Genes whose perturbation gives this phenotype (2):
- dga1 (diacylglycerol O-acyltransferase Dga1): dga1delta (deletion, microscopy) PMID:26990381
- plh1 (phospholipid--diacylglycerol acyltransferase Plh1): plh1delta (deletion, microscopy) PMID:26990381
